GO term: STAT family protein binding
Species: Bos taurus
Database: Gene Ontology annotations
Description: Binding to a member of the signal transducers and activators of transcription (STAT) protein family. STATs are, as the name indicates, both signal transducers and transcription factors. STATs are activated by cytokines and some growth factors and thus control important biological processes including cell growth, cell differentiation, apoptosis and immune responses.
Identifier: GO:0097677
Synonyms: signal transducers and activators of transcription family protein binding
Parent terms: is a RNA polymerase II-specific DNA-binding transcription factor binding
Aspect: molecular function
Evidence codes: IEA electronic annotation

Genes annotated directly: enables, IEA (5):
- CEBPA (CCAAT enhancer binding protein alpha)
- EP300 (E1A binding protein p300)
- PARP9 (poly(ADP-ribose) polymerase family member 9)
- DTX3L (deltex E3 ubiquitin ligase 3L)
- PTPRT (protein tyrosine phosphatase receptor type T)
